Relations of Homo sapiens TTF2 in curated interaction databases, through Pathway Commons

TTF2 interacts with ACAT1 (BioGRID) [PMID 22939629]; ACTB (BioGRID) [PMID 34079125]; AMZ1 (BioGRID) [PMID 33961781]; ARL2BP (BioGRID) [PMID 33961781]; ASB13 (BioGRID) [PMID 33961781]; ATG7 (BioGRID) [PMID 33961781]; BAG2 (BioGRID) [PMID 33961781]; BICD2 (BioGRID) [PMID 28718761]; BRCA2 (BioGRID) [PMID 27433848]; BRD7 (BioGRID) [PMID 30940648]; CCNF (BioGRID) [PMID 36114006]; CCT8L2 (BioGRID) [PMID 33961781]; CDC5L (BIND/IntAct/BioGRID/HPRD) [PMID 12927788, 20467437]; CDKL3 (IntAct/BioGRID) [PMID 21988832]; CEP120 (IntAct/BioGRID) [PMID 26638075]; CEP128 (IntAct/BioGRID) [PMID 26638075]; CEP152 (IntAct/BioGRID) [PMID 26638075]; CEP162 (IntAct/BioGRID) [PMID 26638075]; CETN1 (IntAct/BioGRID) [PMID 28514442, 33961781]; CETN2 (IntAct/BioGRID) [PMID 26638075]; CFTR (IntAct) [PMID 36012204]; CIB2 (BioGRID) [PMID 33961781]; CIC (BioGRID) [PMID 29844126]; CLEC16A (BioGRID) [PMID 36538041]; CLPB (IntAct/BioGRID/HPRD) [PMID 12927788, 26186194, 33961781].
TTF2 interacts with CNTRL (IntAct/BioGRID) [PMID 26638075]; CNTROB (IntAct/BioGRID) [PMID 26638075]; COMMD1 (IntAct/BioGRID) [PMID 28514442, 33961781]; CREB1 (IntAct/BioGRID) [PMID 25609649]; CRYBB3 (BioGRID) [PMID 33961781]; D2HGDH (BioGRID) [PMID 33961781]; DCP1A (BIND/IntAct/BioGRID/HPRD) [PMID 12927788]; DCTN1 (IntAct/BioGRID) [PMID 26638075, 34079125]; DKK3 (IntAct/BioGRID) [PMID 28514442]; DNAI2 (BioGRID) [PMID 33961781]; DNAJA2 (BioGRID) [PMID 33961781]; DRAP1 (BIND/IntAct/BioGRID/HPRD) [PMID 12927788]; EEF1AKMT3 (BioGRID) [PMID 33961781]; EMD (BioGRID) [PMID 34079125]; EMILIN1 (BioGRID) [PMID 33961781]; ENTR1 (BioGRID) [PMID 29395067]; FAM131B (IntAct/BioGRID) [PMID 28514442]; FKBP5 (BioGRID) [PMID 35271311]; FKBP8 (BioGRID) [PMID 32877691]; FLT3 (IntAct/BioGRID) [PMID 35384245]; FLT4 (IntAct/BioGRID) [PMID 35384245]; FOXL2 (IntAct/BioGRID) [PMID 25609649]; FOXN1 (IntAct/BioGRID) [PMID 25609649]; FOXP1 (IntAct/BioGRID) [PMID 25609649]; FZR1 (BioGRID) [PMID 33306668].
TTF2 interacts with GMEB2 (IntAct/BioGRID) [PMID 32296183]; GOLGA1 (BioGRID) [PMID 34079125]; GRHL1 (IntAct) [PMID 35013237]; H4C1 (BioGRID) [PMID 30804502]; H4C11 (BioGRID) [PMID 30804502]; H4C12 (BioGRID) [PMID 30804502]; H4C13 (BioGRID) [PMID 30804502]; H4C14 (BioGRID) [PMID 30804502]; H4C15 (BioGRID) [PMID 30804502]; H4C16 (BioGRID) [PMID 30804502]; H4C2 (BioGRID) [PMID 30804502]; H4C3 (BioGRID) [PMID 30804502]; H4C4 (BioGRID) [PMID 30804502]; H4C5 (BioGRID) [PMID 30804502]; H4C6 (BioGRID) [PMID 30804502]; H4C8 (BioGRID) [PMID 30804502]; H4C9 (BioGRID) [PMID 30804502]; HAVCR2 (IntAct/BioGRID) [PMID 28514442, 33961781]; HDAC11 (IntAct/BioGRID) [PMID 23752268]; HDAC7 (IntAct/BioGRID) [PMID 26186194, 28514442, 33961781]; HINFP (BioGRID) [PMID 17577209]; HNRNPA1 (IntAct/HPRD) [PMID 12927788]; HNRNPA2B1 (IntAct/HPRD) [PMID 12927788]; IL17RA (IntAct/BioGRID) [PMID 28514442]; IMPDH2 (BioGRID) [PMID 34079125].
TTF2 interacts with IQCF1 (IntAct/BioGRID) [PMID 28514442]; JUN (IntAct) [PMID 25609649]; KDF1 (BioGRID) [PMID 32239614]; KIF4A (IntAct/HPRD) [PMID 12927788]; KLHL34 (BioGRID) [PMID 33961781]; KLK1 (BioGRID) [PMID 33961781]; LAMTOR5 (BioGRID) [PMID 33961781]; LINC01554 (BioGRID) [PMID 30809309]; LMBR1L (BioGRID) [PMID 31073040]; MAGEA9 (BioGRID) [PMID 33961781]; MAGEA9B (BioGRID) [PMID 33961781]; MAP2K2 (BioGRID) [PMID 33961781]; MAPRE3 (BioGRID) [PMID 34079125]; MATR3 (IntAct/HPRD) [PMID 12927788]; MRFAP1L1 (BioGRID) [PMID 33961781]; MYB (HPRD) [PMID 12927788]; MYBL2 (BIND/IntAct/BioGRID/HPRD) [PMID 12927788]; MYC (BioGRID) [PMID 29467282]; NAA40 (BioGRID) [PMID 33916271]; NFKB1 (IntAct) [PMID 25609649]; NIN (IntAct/BioGRID) [PMID 26638075, 28718761]; NINL (IntAct/BioGRID) [PMID 26638075, 28718761]; NRBP1 (BioGRID) [PMID 33961781]; NUBP2 (BioGRID) [PMID 33961781]; NVL (IntAct/BioGRID) [PMID 12927788].
TTF2 interacts with OC90 (BioGRID) [PMID 33961781]; PAX5 (BioGRID) [PMID 25609649]; PCM1 (IntAct/BioGRID) [PMID 26638075]; PDCD6IP (BIND/IntAct/BioGRID/HPRD) [PMID 12927788]; PEX19 (IntAct/BioGRID) [PMID 26186194, 28514442, 33961781]; PFN1 (BioGRID) [PMID 34079125]; PLEKHA4 (BioGRID) [PMID 31091453]; PLEKHG7 (BioGRID) [PMID 33961781]; POLR2K (BioGRID) [PMID 35271311]; PPARD (BioGRID) [PMID 33961781]; PPM1M (BioGRID) [PMID 33961781]; PPP4R1L (BioGRID) [PMID 33961781]; PPP6R1 (IntAct/BioGRID) [PMID 24255178]; PRDX4 (BIND/IntAct/BioGRID/HPRD) [PMID 12927788]; PSMC4 (IntAct/BioGRID) [PMID 28514442, 33961781]; PTGES3 (BioGRID) [PMID 33961781]; PUDP (BioGRID) [PMID 33961781]; PYHIN1 (IntAct/BioGRID) [PMID 25665578]; QKI (BioGRID) [PMID 33961781]; RAB2B (IntAct/BioGRID) [PMID 28514442]; RABL2A (BioGRID) [PMID 26186194]; RET (BioGRID) [PMID 26638075]; RFXANK (BioGRID) [PMID 33961781]; RPGR (IntAct/BioGRID) [PMID 26638075]; S100B (BioGRID) [PMID 33961781].
TTF2 interacts with SIRT3 (IntAct/BioGRID) [PMID 19343720]; SKAP1 (IntAct/BioGRID) [PMID 26186194, 28514442, 33961781]; SKIL (IntAct/BioGRID/HPRD) [PMID 15231748]; SMAD1 (IntAct/BioGRID/HPRD) [PMID 15231748]; SMAD7 (IntAct/BioGRID/HPRD) [PMID 15231748]; SOHLH1 (BioGRID) [PMID 33961781]; SQSTM1 (BioGRID) [PMID 34079125]; SRF (IntAct) [PMID 35016035]; SULT1C4 (BioGRID) [PMID 33961781]; TACC3 (BIND/IntAct/BioGRID/HPRD) [PMID 12927788]; TCF12 (IntAct) [PMID 32296183]; TCF4 (IntAct/BioGRID) [PMID 32296183]; TFAP4 (BioGRID) [PMID 19505873]; THTPA (BioGRID) [PMID 33961781]; TIPARP (BioGRID) [PMID 35439318]; TJP2 (BioGRID) [PMID 34079125]; TNIP1 (BIND/IntAct/BioGRID/HPRD) [PMID 12927788, 32296183]; TOP3A (BioGRID) [PMID 26344197]; TRIM28 (BioGRID) [PMID 29955894]; TUBB (BioGRID) [PMID 33961781]; UBC (BioGRID) [PMID 28190767]; UBXN6 (BioGRID) [PMID 33961781]; VIM (BioGRID) [PMID 34079125]; VIRMA (BioGRID) [PMID 29507755]; XPO1 (BioGRID) [PMID 26673895, 35271311].
TTF2 interacts with ZNG1A (IntAct/BioGRID) [PMID 26186194, 28514442]; ZNRD2 (BioGRID) [PMID 33961781]; ZSCAN1 (IntAct/BioGRID) [PMID 20211142].